IGSF1
Homo sapiens, miEAA, NPInter mature

microRNAs (4):
hsa-miR-16-1-3p, hsa-miR-10b-3p, hsa-miR-425-5p, hsa-miR-577
